Organism: Homo sapiens
Source: Harmonizome dataset GO Cellular Component Annotations 2025
Set type: cellular component
Association: gene-cellular component associations from curated gene annotations
Measurement: association by literature curation

Genes (7):
- CDIP1 (cell death inducing p53 target 1)
- LITAF (lipopolysaccharide induced TNF factor)
- LITAFD (LITAF domain containing)
- MICALL1 (MICAL like 1)
- RAB21 (RAB21, member RAS oncogene family)
- RAB5A (RAB5A, member RAS oncogene family)
- SNX5 (sorting nexin 5)

Gene set: cytoplasmic side of endosome membrane
The side (leaflet) of the endosome membrane that faces the cytoplasm. (Gene Ontology, GO_0010009)
Link: http://amigo.geneontology.org/amigo/term/GO:0010009
